Organism: Homo sapiens
Source: Gene Ontology annotations
Aspect: biological process
Evidence codes: IDA direct assay; IEA electronic annotation; IGI genetic interaction; ISS sequence or structural similarity

Genes annotated directly (5):
- APOE (apolipoprotein E): acts upstream of or within, IDA PMID:24328732
- INS (insulin): involved in, IGI with ComplexPortal:CPX-1134 (occurs in hippocampal neuron) PMID:19188609
- NEDD9 (neural precursor cell expressed, developmentally down-regulated 9): involved in, ISS
- ZMYND8 (zinc finger MYND-type containing 8): involved in, IEA
- ZNF804A (zinc finger protein 804A): involved in, IEA

GO term: positive regulation of dendritic spine maintenance
Any process that activates or increases the frequency, rate or extent of dendritic spine maintenance.
Identifier: GO:1902952
Synonyms: up regulation of dendritic spine maintenance; up-regulation of dendritic spine maintenance; upregulation of dendritic spine maintenance
Parent terms: is a positive regulation of cell projection organization; is a regulation of dendritic spine maintenance
Regulates: positively regulates dendritic spine maintenance
